GO term: specification of anterior mesonephric tubule identity
Species: Canis lupus familiaris
Database: Gene Ontology annotations
Description: The process in which the tubules of the anterior mesonephros acquire their identity.
Identifier: GO:0072168
Parent terms: is a specification of mesonephric tubule identity; part of anterior mesonephric tubule development
Aspect: biological process
Evidence codes: IEA electronic annotation

Genes annotated directly (1):
- OSR1 (odd-skipped related transcription factor 1): involved in, IEA
